GO term: dTMP biosynthetic process
Species: Candida tropicalis MYA-3404
Database: Gene Ontology annotations
Description: The chemical reactions and pathways resulting in the formation of dTMP, deoxyribosylthymine monophosphate (2'-deoxyribosylthymine 5'-phosphate).
Identifier: GO:0006231
Synonyms: dTMP anabolism; dTMP biosynthesis; dTMP formation; dTMP synthesis
Parent terms: is a pyrimidine deoxyribonucleoside monophosphate biosynthetic process; is a pyrimidine deoxyribonucleotide biosynthetic process; is a dTMP metabolic process
Aspect: biological process
Evidence codes: IEA electronic annotation

Genes annotated directly (1):
- CDC21 (thymidylate synthase): acts upstream of or within, IEA
